Organism: Rattus norvegicus
Source: Rat Genome Database disease ontology annotations
Evidence codes: ISO sequence orthology

Genes annotated directly (1):
- Cad (carbamoyl-phosphate synthetase 2, aspartate transcarbamylase, and dihydroorotase): ISO from OMIM; ISO from ClinVar PMID:16199547

Disease: developmental and epileptic encephalopathy 50
A developmental and epileptic encephalopathy characterized by delayed psychomotor development, early-onset seizures, severe developmental regression, and normocytic anemia that has material basis in homozygous or compound heterozygous mutation in the CAD gene on chromosome 2p23.
Identifier: DOID:0080419
Synonyms: carbohydrate deficient glycoprotein syndrome type Iz; CDG1Z; CDG-Iz; CDG syndrome type Iz; congenital disorder of glycosylation type 1Z; congenital disorder of glycosylation type Iz
Parent terms: is a early infantile epileptic encephalopathy; is a autosomal recessive disease; is a developmental and epileptic encephalopathy; is a congenital disorder of glycosylation
